Organism: Homo sapiens
Source: EHMN, ConsensusPathDB

Genes (41):
ACOX2, ALOX15, ALOX5, CBR1, CBR3, CBS, CYP4F2, CYP4F22, CYP4F3, DHRS4, EPHX1, EPHX2, LOC102724560, NUP107, NUP133, NUP153, NUP155, NUP160, NUP188, NUP205, NUP210, NUP210L, NUP214, NUP35, NUP37,
NUP42, NUP43, NUP50, NUP54, NUP58, NUP62, NUP62CL, NUP85, NUP88, NUP93, NUP98, PTGES3, PTGS1, PTGS2, RANBP2, SETD4

Pathway: Putative anti-Inflammatory metabolites formation from EPA
